# persistent Mullerian duct syndrome

Organism: Xenopus laevis
Source: Alliance of Genome Resources disease annotations
Evidence codes: IEA electronic annotation

A pseudohermaphroditism that is characterized by the persistence of Mullerian duct derivatives (i.e. uterus, cervix, fallopian tubes and upper two thirds of vagina) in a phenotypically and karyotypically male.

Associated genes (4):
- amhr2.S (anti-Mullerian hormone receptor type II S homeolog): implicated via orthology, IEA based on AMHR2 (Hsa)
- amh.S (anti-Mullerian hormone S homeolog): implicated via orthology, IEA based on AMH (Hsa)
- amhr2.L (anti-Mullerian hormone receptor type II L homeolog): implicated via orthology, IEA based on AMHR2 (Hsa)
- amh.L (anti-Mullerian hormone L homeolog): implicated via orthology, IEA based on AMH (Hsa)

Identifier: DOID:0050791
Synonyms: AMHR2-related condition; FEMALE GENITAL DUCTS IN OTHERWISE NORMAL MALE; hernia uteri inguinale; Persistent M?llerian Duct Syndrome; persistent Muellerian duct syndrome; persistent mullerian duct syndrome, types 1 and 2
Parent terms: is a reproductive system disease; is a syndrome; is a pseudohermaphroditism; is a 46, XY Disorders of Sex Development
